vacuolar transporter chaperone complex
Schizosaccharomyces pombe, Gene Ontology annotations

A protein complex that contains four related proteins that have been implicated in several membrane-related processes, such as sorting of H+-translocating ATPases, endocytosis, ER-Golgi trafficking, vacuole fusion, vacuolar polyphosphate homeostasis and the microautophagic scission of vesicles into the vacuolar lumen. The complex is enriched at the vacuolar membrane, but also found in other cellular compartments, including the ER and the cell periphery. In Saccharomyces, the subunits are Vtc1p, Vtc2p, Vtc3p and Vtc4p.

Identifier: GO:0033254
Synonyms: VTC complex
Parent terms: is a membrane protein complex; is a intracellular protein-containing complex
Aspect: cellular component
Evidence codes: IBA biological aspect of ancestor; ISO sequence orthology

Genes annotated directly (3):
- vtc2 (polyphosphate synthetase): part of, IBA
- nrf1 (vacuolar transporter chaperone (VTC) complex, GTPase regulator subunit Nrf1): part of, ISO
- vtc4 (transporter chaperone complex subunit vtc4): part of, IBA
